mitotic DNA damage checkpoint signaling
Gallus gallus, Gene Ontology annotations

A signal transduction process involved in mitotic DNA damage checkpoint.

Identifier: GO:0044773
Synonyms: intracellular signaling cascade involved in mitotic DNA damage checkpoint; mitotic DNA damage checkpoint; signal transduction involved in mitotic DNA damage checkpoint
Parent terms: is a DNA damage checkpoint signaling; is a mitotic DNA integrity checkpoint signaling
Child terms with annotated genes: mitotic G2 DNA damage checkpoint signaling (27); mitotic G1 DNA damage checkpoint signaling (8); mitotic intra-S DNA damage checkpoint signaling (11)
Aspect: biological process
Evidence codes: IEA electronic annotation

Genes annotated directly (1):
- TSNAX (translin associated factor X): involved in, IEA

Further genes annotated to more specific terms (45):
- PRKDC (protein kinase, DNA-activated, catalytic polypeptide)
- TIMELESS (timeless circadian clock)
- RAD17 (RAD17 checkpoint clamp loader component)
- DTL (denticleless E3 ubiquitin protein ligase homolog)
- TAOK1 (TAO kinase 1)
- EME1 (essential meiotic structure-specific endonuclease 1)
- SDE2 (SDE2 telomere maintenance homolog)
- BRCA1 (BRCA1 DNA repair associated)
- HUS1 (HUS1 checkpoint clamp component)
- MRE11 (MRE11 homolog, double strand break repair nuclease)
- CHEK1 (checkpoint kinase 1)
- FZR1 (fizzy/cell division cycle 20 related 1)
- RFWD3 (ring finger and WD repeat domain 3)
- CDK5RAP3 (CDK5 regulatory subunit associated protein 3)
- FBXO31 (F-box protein 31)
- RINT1 (RAD50 interactor 1)
- ATM (ATM serine/threonine kinase)
- CDK1 (cyclin dependent kinase 1)
- CCND1 (cyclin D1)
- MSH6 (mutS homolog 6)
- UIMC1 (ubiquitin interaction motif containing 1)
- TIPIN (TIMELESS interacting protein)
- PMS2 (PMS1 homolog 2, mismatch repair system component)
- BRE (brain and reproductive organ-expressed (TNFRSF1A modulator))
- BRCC3 (BRCA1/BRCA2-containing complex subunit 3)
- ABRAXAS1 (abraxas 1, BRCA1 A complex subunit)
- DONSON (downstream neighbor of SON)
- GLTSCR2 (glioma tumor suppressor candidate region gene 2)
- MRNIP (MRN complex interacting protein)
- RPS27L (ribosomal protein S27 like)
- RAD9B (RAD9 checkpoint clamp component B)
- NEK11 (NIMA related kinase 11)
- BLM (Bloom syndrome RecQ like helicase)
- CLSPN (claspin)
- PLK1 (polo like kinase 1)
- RPA2 (replication protein A2)
- TAOK3 (TAO kinase 3)
- EME2 (essential meiotic structure-specific endonuclease subunit 2)
- FANCD2 (Fanconi anemia complementation group D2)
- MBTPS1 (membrane bound transcription factor peptidase, site 1)
- NBN (nibrin)
- TICRR (TOPBP1 interacting checkpoint and replication regulator)
- TOPBP1 (topoisomerase (DNA) II binding protein 1)
- WAC (WW domain containing adaptor with coiled-coil)
- ATF2 (activating transcription factor 2)
